Organism: Homo sapiens
Source: Enrichr library BioPlex 2017
Set type: proteins that physically interact with the named protein or belong to its complex
Resource: http://bioplex.hms.harvard.edu/

Genes (10):
- TAFA4 (TAFA chemokine like family member 4)
- SCGB2A2 (secretoglobin family 2A member 2)
- PON2 (paraoxonase 2)
- EIF4E2 (eukaryotic translation initiation factor 4E family member 2)
- PTCH1 (patched 1)
- NOB1 (NIN1 (RPN12) binding protein 1 homolog)
- FKBP14 (FKBP prolyl isomerase 14)
- SLC9A6 (solute carrier family 9 member A6)
- PLAUR (plasminogen activator, urokinase receptor)
- PECR (peroxisomal trans-2-enoyl-CoA reductase)

Set: C3orf39
